# EOGT

Organism: Homo sapiens
Source: miEAA, miRTarBase mature

microRNAs (64):
- hsa-miR-205-3p
- hsa-miR-450b-5p
- hsa-miR-137-3p
- hsa-miR-642b-3p
- hsa-miR-5011-3p
- hsa-miR-4766-3p
- hsa-miR-4694-3p
- hsa-miR-6512-5p
- hsa-miR-425-5p
- hsa-miR-507
- hsa-miR-4261
- hsa-miR-19b-3p
- hsa-miR-132-3p
- hsa-miR-567
- hsa-miR-148b-3p
- hsa-miR-148a-3p
- hsa-miR-124-3p
- hsa-miR-4703-5p
- hsa-miR-454-3p
- hsa-miR-3666
- hsa-miR-3121-3p
- hsa-miR-19a-3p
- hsa-miR-30e-3p
- hsa-miR-130b-3p
- hsa-miR-3908
- hsa-miR-548f-5p
- hsa-miR-192-5p
- hsa-miR-2052
- hsa-miR-5007-3p
- hsa-miR-19a-5p
- hsa-miR-944
- hsa-miR-301a-3p
- hsa-miR-548g-5p
- hsa-miR-30a-3p
- hsa-miR-19b-2-5p
- hsa-miR-548aw
- hsa-miR-130a-3p
- hsa-miR-301b-3p
- hsa-miR-30d-3p
- hsa-miR-3161
- hsa-miR-574-5p
- hsa-miR-9-5p
- hsa-miR-557
- hsa-miR-6867-5p
- hsa-miR-4295
- hsa-miR-3942-5p
- hsa-miR-297
- hsa-miR-642a-3p
- hsa-miR-19b-1-5p
- hsa-miR-152-3p
- hsa-miR-5011-5p
- hsa-miR-3680-3p
- hsa-miR-3688-3p
- hsa-miR-599
- hsa-miR-223-5p
- hsa-miR-548x-5p
- hsa-miR-4307
- hsa-miR-4520-5p
- hsa-miR-410-3p
- hsa-miR-155-5p
- hsa-miR-1468-3p
- hsa-miR-548aj-5p
- hsa-miR-4666b
- hsa-miR-4276
